UTP-C complex
Gallus gallus, Gene Ontology annotations

A protein complex that forms a subcomplex of the 90S preribosome. In S. cerevisiae, it is composed of Rrp7p, Utp22p, Ckb1p, Cka1p, Ckb2p and Cka2p.

Identifier: GO:0034456
Synonyms: Rrp7p-containing subcomplex of 90S preribosome
Parent terms: is a nuclear protein-containing complex; part of nucleolus; part of 90S preribosome
Aspect: cellular component
Evidence codes: IBA biological aspect of ancestor

Genes annotated directly (2):
- NOL6 (nucleolar protein 6): part of, IBA
- RRP7A (ribosomal RNA processing 7 homolog A): part of, IBA
